Cell type: Fibroblast, Kidney
Species: Mus musculus
Database: CellMarker 2.0
Cell Ontology: CL:0000057
Papers: Single-cell transcriptomics of the mouse kidney reveals potential cellular targets of kidney disease. Science (New York, N.Y.) 2018 (PMID 29622724) | Representation and relative abundance of cell-type selective markers in whole-kidney RNA-Seq data. Kidney international 2019 (PMID 30826016) | Single-Cell Profiling Reveals Sex, Lineage, and Regional Diversity in the Mouse Kidney. Developmental cell 2019 (PMID 31689386) | Structure-Dependent Biodistribution of Liposomal Spherical Nucleic Acids. ACS nano 2020 (PMID 31951368) | Different subpopulations of kidney interstitial cell produce erythropoietin and factors supporting tissue oxygenation in response to hypoxia in vivo. Kidney international 2020 (PMID 32454122) | Systematic assessment of tissue dissociation and storage biases in single-cell and single-nucleus RNA-seq workflows. Genome biology 2020 (PMID 32487174) | Decoding myofibroblast origins in human kidney fibrosis. Nature 2020 (PMID 33176333) | Transcriptome-wide association analysis identifies DACH1 as a kidney disease risk gene that contributes to fibrosis. The Journal of clinical investigation 2021 (PMID 33998598)
Tissue: Kidney
Condition: normal

Marker genes (92):
- Abi3 (ABI family member 3): single-cell sequencing (PMID 29622724)
- Ace (angiotensin I converting enzyme): single-cell sequencing (PMID 29622724)
- Adgre4 (adhesion G protein-coupled receptor E4): single-cell sequencing (PMID 29622724)
- Ap1s2 (adaptor-related protein complex 1, sigma 2 subunit): single-cell sequencing (PMID 29622724)
- Apoe (apolipoprotein E): experiment (PMID 35133983)
- Arl5c (ADP-ribosylation factor-like 5C): single-cell sequencing (PMID 29622724)
- Ccdc88a (coiled coil domain containing 88A): single-cell sequencing (PMID 29622724)
- Ccl19 (C-C motif chemokine ligand 19): experiment (PMID 35133983)
- Ccr2 (C-C motif chemokine receptor 2): single-cell sequencing (PMID 29622724)
- Cd209a (CD209a antigen): single-cell sequencing (PMID 29622724)
- Cd300a (CD300A molecule): single-cell sequencing (PMID 29622724)
- Cd300e (CD300E molecule): single-cell sequencing (PMID 29622724)
- Chil3 (chitinase-like 3): single-cell sequencing (PMID 29622724)
- Clec10a (C-type lectin domain family 10, member A): single-cell sequencing (PMID 29622724)
- Clec12a (C-type lectin domain family 12, member a): single-cell sequencing (PMID 29622724)
- Clec4a1 (C-type lectin domain family 4, member a1): single-cell sequencing (PMID 29622724)
- Clec4a3 (C-type lectin domain family 4, member a3): single-cell sequencing (PMID 29622724)
- Col1a1 (collagen, type I, alpha 1): experiment (PMID 33998598)
- Col3a1 (collagen, type III, alpha 1): experiment (PMID 33998598, 35133983)
- Colec11 (collectin sub-family member 11): experiment (PMID 33176333)
- Cxcl12 (C-X-C motif chemokine ligand 12): experiment (PMID 33176333)
- Cyria (CYFIP related Rac1 interactor A): reported as Fam49a; single-cell sequencing (PMID 29622724)
- Cyrib (CYFIP related Rac1 interactor B): reported as Fam49b; single-cell sequencing (PMID 29622724)
- Cytip (cytohesin 1 interacting protein): single-cell sequencing (PMID 29622724)
- Dcn (decorin): experiment (PMID 31689386, 35133983)
- Ear2 (eosinophil-associated, ribonuclease A family, member 2): single-cell sequencing (PMID 29622724)
- Eno3 (enolase 3, beta muscle): single-cell sequencing (PMID 29622724)
- F13a1 (coagulation factor XIII, A1 subunit): single-cell sequencing (PMID 29622724)
- Fgr (FGR proto-oncogene, Src family tyrosine kinase): single-cell sequencing (PMID 29622724)
- Filip1l (filamin A interacting protein 1-like): single-cell sequencing (PMID 29622724)
- Flna (filamin, alpha): single-cell sequencing (PMID 29622724)
- Fn1 (fibronectin 1): experiment (PMID 33998598); single-cell sequencing (PMID 29622724)
- G6pdx (glucose-6-phosphate dehydrogenase X-linked): single-cell sequencing (PMID 29622724)
- Gm2a (GM2 ganglioside activator protein): single-cell sequencing (PMID 29622724)
- Gngt2 (guanine nucleotide binding protein (G protein), gamma transducing activity polypeptide 2): single-cell sequencing (PMID 29622724)
- Gpr141 (G protein-coupled receptor 141): single-cell sequencing (PMID 29622724)
- Gsn (gelsolin): experiment (PMID 35133983)
- Hck (Hck proto-oncogene, Src family tyrosine kinase): single-cell sequencing (PMID 29622724)
- Hfe (homeostatic iron regulator): single-cell sequencing (PMID 29622724)
- Ifi27l2a (interferon, alpha-inducible protein 27 like 2A): single-cell sequencing (PMID 29622724)
- Ifi30 (interferon gamma inducible protein 30): single-cell sequencing (PMID 29622724)
- Ifitm3 (interferon induced transmembrane protein 3): single-cell sequencing (PMID 29622724)
- Irf7 (interferon regulatory factor 7): single-cell sequencing (PMID 29622724)
- Itgal (integrin alpha L): single-cell sequencing (PMID 29622724)
- Lgals3 (lectin, galactose binding, soluble 3): single-cell sequencing (PMID 29622724)
- Lrp1 (low density lipoprotein receptor-related protein 1): single-cell sequencing (PMID 29622724)
- Lst1 (leukocyte specific transcript 1): single-cell sequencing (PMID 29622724)
- Lum (lumican): experiment (PMID 35133983)
- Ly6i (lymphocyte antigen 6 family member I): single-cell sequencing (PMID 29622724)
- Lyn (Lyn proto-oncogene, Src family tyrosine kinase): single-cell sequencing (PMID 29622724)
- Lyz2 (lysozyme 2): single-cell sequencing (PMID 29622724)
- Mcub (mitochondrial calcium uniporter dominant negative beta subunit): reported as Ccdc109b; single-cell sequencing (PMID 29622724)
- Meg3 (maternally expressed 3): experiment (PMID 33176333)
- Mob1a (MOB kinase activator 1A): single-cell sequencing (PMID 29622724)
- Mpeg1 (macrophage expressed gene 1): single-cell sequencing (PMID 29622724)
- Ms4a4c (membrane-spanning 4-domains, subfamily A, member 4C): single-cell sequencing (PMID 29622724)
- Ms4a6c (membrane-spanning 4-domains, subfamily A, member 6C): single-cell sequencing (PMID 29622724)
- Ms4a6d (membrane-spanning 4-domains, subfamily A, member 6D): single-cell sequencing (PMID 29622724)
- Msn (moesin): single-cell sequencing (PMID 29622724)
- Naaa (N-acylethanolamine acid amidase): single-cell sequencing (PMID 29622724)
- Nadk (NAD kinase): single-cell sequencing (PMID 29622724)
- Napsa (napsin A aspartic peptidase): single-cell sequencing (PMID 29622724)
- Nr4a1 (nuclear receptor subfamily 4, group A, member 1): single-cell sequencing (PMID 29622724)
- Nt5e (5' nucleotidase, ecto): experiment (PMID 30826016)
- PDGFR-β19: experiment (PMID 32454122)
- Pdgfra (platelet derived growth factor receptor, alpha polypeptide): reported as CD140a; experiment (PMID 33176333); review (PMID 31951368)
- Pdgfrb (platelet derived growth factor receptor, beta polypeptide): experiment (PMID 30826016)
- Pip4k2a (phosphatidylinositol-5-phosphate 4-kinase, type II, alpha): single-cell sequencing (PMID 29622724)
- Pitpna (phosphatidylinositol transfer protein, alpha): single-cell sequencing (PMID 29622724)
- Plac6: experiment (PMID 34715018)
- Plac8 (placenta-specific 8): experiment (PMID 32487174); single-cell sequencing (PMID 29622724)
- Plbd1 (phospholipase B domain containing 1): single-cell sequencing (PMID 29622724)
- Prkcd (protein kinase C, delta): single-cell sequencing (PMID 29622724)
- Psap (prosaposin): single-cell sequencing (PMID 29622724)
- Psma7 (proteasome subunit alpha 7): single-cell sequencing (PMID 29622724)
- Ptpn1 (protein tyrosine phosphatase, non-receptor type 1): single-cell sequencing (PMID 29622724)
- Ptpn6 (protein tyrosine phosphatase, non-receptor type 6): single-cell sequencing (PMID 29622724)
- Rap1a (Rap1a member of RAS oncogene family): single-cell sequencing (PMID 29622724)
- S100a4 (S100 calcium binding protein A4): experiment (PMID 30826016, 32487174); single-cell sequencing (PMID 29622724)
- Samhd1 (SAM domain and HD domain, 1): single-cell sequencing (PMID 29622724)
- Sat1 (spermidine/spermine N1-acetyl transferase 1): single-cell sequencing (PMID 29622724)
- Serpinb10 (serine (or cysteine) peptidase inhibitor, clade B (ovalbumin), member 10): single-cell sequencing (PMID 29622724)
- Sirpb1c (signal-regulatory protein beta 1C): single-cell sequencing (PMID 29622724)
- Stk10 (serine/threonine kinase 10): single-cell sequencing (PMID 29622724)
- Tgfb1 (transforming growth factor, beta 1): single-cell sequencing (PMID 29622724)
- Tgfbi (transforming growth factor, beta induced): single-cell sequencing (PMID 29622724)
- Tkt (transketolase): single-cell sequencing (PMID 29622724)
- Tmcc1 (transmembrane and coiled coil domains 1): single-cell sequencing (PMID 29622724)
- Tnfrsf1b (tumor necrosis factor receptor superfamily, member 1b): single-cell sequencing (PMID 29622724)
- Tppp3 (tubulin polymerization-promoting protein family member 3): single-cell sequencing (PMID 29622724)
- Treml4 (triggering receptor expressed on myeloid cells-like 4): single-cell sequencing (PMID 29622724)
- Ucp2 (uncoupling protein 2 (mitochondrial, proton carrier)): single-cell sequencing (PMID 29622724)
